# Oculogyric Crisis

Organism: Homo sapiens
Source: Harmonizome dataset DisGeNET Gene-Phenotype Associations
Set type: phenotype
Association: gene-phenotype associations curated from genetic association studies
Measurement: genetic association by data aggregation from genome-wide association and other genetic association studies

Genes (9):
ATP13A2 ATP1A3 DDC GRIN1 PTS SLC18A2 SLC6A3 SPR TH

Link: https://www.disgenet.org/browser/0/1/0/C0085637
